Organism: Homo sapiens
Source: DoRothEA
Confidence scale: A (highest, curated) to E (lowest, predicted from motifs or co-expression)

Confidence C, positive mode of regulation (68):
ACTN1 AFAP1 AGRN AMPD2 APBB2 ARHGEF2 ARID5B ASPSCR1 BCAR1 CACHD1 CCDC33 CMIP DGKZ ECE1 EGFR EPHB3 EPHB4 FCHO1 FGFR3 FOXO3 FYN GPRC5B GSN HIVEP3 HPCAL1
IFFO2 IQSEC1 JADE2 LFNG MACF1 MAFK MED15 MEF2D NADK NCOR2 NCS1 NFATC2 NFIC NHSL3 PCBP3 PER1 PHC2 PHLDB1 PKM PLEC POR POU3F2 RAB11FIP4 RAP1GAP RGS12
RXRA SAMD11 SASH1 SEC14L1 SH3BP2 SH3KBP1 SH3TC1 SHROOM2 SLC4A2 SYNJ2 TACC1 TBC1D24 TNK2 TNS1 TNS2 TRIOBP TSC22D3 VAV2

Transcription factor: KLF9 (KLF transcription factor 9)
